Organism: Homo sapiens
Source: Harmonizome dataset GO Biological Process Annotations 2025
Set type: biological process
Association: gene-biological process associations from curated gene annotations
Measurement: association by literature curation

Genes (7):
- CEACAM1 (CEA cell adhesion molecule 1)
- FBXW7 (F-box and WD repeat domain containing 7)
- HPN (hepsin)
- MDK (midkine)
- PTN (pleiotrophin)
- RTN4 (reticulon 4)
- XBP1 (X-box binding protein 1)

Set: regulation of hepatocyte proliferation
Any process that modulates the frequency, rate or extent of hepatocyte proliferation. (Gene Ontology, GO_2000345)
Link: http://amigo.geneontology.org/amigo/term/GO:2000345
